Disease: Hypertaurinuric Cardiomyopathy
Species: Rattus norvegicus
Database: Rat Genome Database disease ontology annotations
Identifier: DOID:9004496
Synonyms: HYPOTAURINEMIC RETINAL DEGENERATION AND CARDIOMYOPATHY
Parent terms: is a cardiomyopathy; is a amino acid metabolic disorder
Evidence codes: ISO sequence orthology

Genes annotated directly (1):
- Slc6a6 (solute carrier family 6 member 6): ISO from OMIM; ISO from ClinVar PMID:25741868
